# NONO (non-POU domain containing octamer binding) (part 1 of 5)

Organism: Homo sapiens
Source: GTRD 20.06
Method: at least one ChIP-seq meta-cluster of the factor in the promoter, -1000 to +100 bp from the transcription start site

Bound genes (14686):
A1BG, A1CF, A2M, A2M-AS1, AAAS, AACS, AADAT, AAGAB, AAK1, AAMDC, AAMP, AANAT, AAR2, AARS1, AARS2, AARSD1, AASDH, AASDHPPT, AATF, ABALON, ABAT, ABCA1, ABCA11P, ABCA15P, ABCA17P,
ABCA2, ABCA3, ABCA5, ABCB10, ABCB4, ABCB6, ABCB7, ABCB8, ABCB9, ABCC1, ABCC10, ABCC2, ABCC3, ABCC4, ABCC5, ABCC6, ABCC6P1, ABCC6P2, ABCD1, ABCD3, ABCD4, ABCE1, ABCF1, ABCF2, ABCF3,
ABCG2, ABCG5, ABCG8, ABHD1, ABHD10, ABHD11, ABHD12, ABHD13, ABHD14A, ABHD14A-ACY1, ABHD14B, ABHD15, ABHD16A, ABHD17A, ABHD17B, ABHD17C, ABHD18, ABHD2, ABHD3, ABHD4, ABHD5, ABHD6, ABHD8, ABI1, ABI2,
ABI3BP, ABITRAM, ABL1, ABL2, ABLIM1, ABLIM2, ABO, ABR, ABRAXAS1, ABRAXAS2, ABT1, ABTB1, ABTB2, ABTB3, AC001226.1, AC002310.2, AC002310.4, AC002456.1, AC002470.1, AC003101.2, AC003102.1, AC004156.1, AC004233.1, AC004233.2, AC004233.3,
AC004522.3, AC004771.3, AC004771.4, AC004803.1, AC004825.2, AC004832.4, AC004839.2, AC004854.2, AC004895.1, AC004908.2, AC005013.1, AC005224.1, AC005225.2, AC005229.4, AC005280.1, AC005288.1, AC005332.1, AC005332.4, AC005342.1, AC005486.1, AC005523.1, AC005586.2, AC005696.1, AC005759.1, AC005779.2,
AC005785.1, AC005786.2, AC005920.3, AC006076.1, AC006116.9, AC006157.1, AC006449.6, AC006483.2, AC006974.2, AC007029.1, AC007250.1, AC007405.3, AC007637.1, AC007663.3, AC007686.3, AC007834.1, AC007849.1, AC007881.3, AC007950.2, AC008115.1, AC008406.3, AC008434.1, AC008440.3, AC008443.3, AC008543.5,
AC008572.1, AC008608.2, AC008686.1, AC008734.2, AC008735.2, AC008738.1, AC008763.1, AC008764.6, AC008840.1, AC008897.2, AC009032.1, AC009061.1, AC009086.2, AC009097.4, AC009118.2, AC009126.1, AC009133.2, AC009133.4, AC009163.7, AC009271.1, AC009309.1, AC009403.2, AC009407.1, AC009486.1, AC009560.1,
AC009570.1, AC009812.1, AC009961.1, AC010198.1, AC010205.1, AC010271.2, AC010319.3, AC010336.1, AC010336.2, AC010504.1, AC010542.4, AC010654.1, AC010719.1, AC010735.2, AC010761.2, AC010894.3, AC010907.2, AC010913.1, AC010976.1, AC010997.2, AC010997.3, AC010997.5, AC011445.2, AC011466.1, AC011468.5,
AC011498.1, AC011815.1, AC012150.1, AC012306.2, AC012313.7, AC012313.9, AC012358.3, AC012485.1, AC012615.1, AC012615.4, AC012676.3, AC013394.1, AC013565.3, AC013731.1, AC015795.1, AC015802.4, AC015813.1, AC015813.4, AC015849.2, AC015912.3, AC015917.2, AC016027.1, AC016257.1, AC016405.2, AC016735.1,
AC016738.1, AC016773.1, AC016831.1, AC016876.3, AC017083.1, AC017100.1, AC017104.1, AC018553.2, AC018653.1, AC018653.3, AC018926.2, AC019131.1, AC020558.1, AC020656.2, AC020659.2, AC020765.2, AC020910.5, AC020922.4, AC020978.4, AC021016.3, AC021188.1, AC021242.3, AC021549.1, AC022007.1, AC022098.2,
AC022098.4, AC022146.2, AC022154.1, AC022364.1, AC022613.2, AC022784.3, AC022916.1, AC023137.1, AC023347.1, AC023509.3, AC023790.2, AC024267.6, AC024575.1, AC024651.2, AC025262.1, AC025283.2, AC025287.2, AC025766.1, AC026191.1, AC026202.2, AC026458.2, AC026691.1, AC026770.1, AC026803.2, AC027031.2,
AC027601.3, AC027644.3, AC027682.6, AC034102.3, AC034102.6, AC040914.1, AC048341.2, AC053503.5, AC055811.3, AC064801.1, AC064836.3, AC067750.1, AC067930.1, AC068205.2, AC068473.5, AC068580.1, AC068675.1, AC068724.1, AC068831.6, AC068987.2, AC069148.1, AC069185.1, AC069213.1, AC073046.1, AC073050.1,
AC073263.2, AC073314.1, AC073508.3, AC073842.1, AC073842.2, AC073957.1, AC074032.1, AC074044.1, AC074050.2, AC074212.1, AC074327.1, AC078802.1, AC078846.1, AC078883.2, AC079174.1, AC079305.1, AC079305.3, AC079447.1, AC079610.1, AC080013.5, AC083843.2, AC083880.1, AC083900.1, AC084018.1, AC084018.2,
AC084082.1, AC084125.1, AC084809.1, AC087190.2, AC087239.1, AC087289.2, AC087289.5, AC087388.1, AC087623.2, AC087752.3, AC090115.1, AC090360.1, AC090527.3, AC090607.5, AC090826.2, AC090844.2, AC090912.1, AC091133.3, AC091173.1, AC091212.1, AC091271.1, AC091965.1, AC092119.3, AC092143.2, AC092171.4,
AC092279.1, AC092295.1, AC092468.1, AC092567.1, AC092720.1, AC092807.3, AC092941.2, AC092944.1, AC093152.1, AC093484.2, AC093503.1, AC093512.1, AC093627.3, AC093821.1, AC096536.2, AC096649.1, AC096920.1, AC097358.2, AC097532.2, AC097639.1, AC097641.2, AC098614.1, AC098850.2, AC098934.4, AC099343.2,
AC099811.5, AC100778.2, AC100778.3, AC100830.2, AC100835.1, AC103591.3, AC103724.3, AC103952.1, AC104123.1, AC104187.1, AC104472.1, AC104506.1, AC104521.1, AC104564.2, AC104564.3, AC104564.4, AC104662.2, AC105020.6, AC105137.2, AC105935.1, AC106028.2, AC106028.4, AC106739.1, AC108673.2, AC108751.4,
AC110285.2, AC110285.5, AC110285.6, AC110769.1, AC110769.2, AC112220.2, AC112907.1, AC112907.3, AC114271.1, AC114488.3, AC114730.1, AC114956.1, AC114956.3, AC116021.1, AC116025.2, AC116036.2, AC117383.1, AC117394.2, AC118553.1, AC118755.2, AC119427.1, AC120024.1, AC120498.9, AC123595.2, AC124067.4,
AC124276.1, AC125494.1, AC126175.2, AC126696.1, AC126763.1, AC127002.2, AC127024.2, AC128687.2, AC128709.1, AC130343.2, AC131235.3, AC132872.1, AC133550.3, AC133552.5, AC133919.2, AC134043.2, AC134349.1, AC134682.1, AC134772.1, AC135048.3, AC135050.5, AC135178.4, AC136475.5, AC136618.1, AC137590.2,
AC137630.3, AC137834.2, AC138512.1, AC139149.1, AC139530.1, AC140725.1, AC142472.1, AC145207.2, AC145207.7, AC145285.3, AC147067.1, AC211476.2, AC231533.1, AC233280.1, AC233992.3, AC239799.1, AC242426.2, AC242426.3, AC243547.2, AC243571.2, AC243585.2, AC244453.2, AC245014.1, AC245014.3, AC245052.1,
AC254629.1, AC254633.1, ACAA1, ACAA2, ACACA, ACACB, ACAD10, ACAD11, ACAD8, ACAD9, ACADM, ACADS, ACADSB, ACADVL, ACAP1, ACAP2, ACAP3, ACAT1, ACAT2, ACBD3, ACBD4, ACBD5, ACBD7, ACCS, ACD,
ACER2, ACER3, ACHE, ACIN1, ACKR2, ACLY, ACO1, ACO2, ACOT1, ACOT11, ACOT13, ACOT2, ACOT7, ACOT8, ACOT9, ACOX1, ACOX2, ACOX3, ACP1, ACP2, ACP6, ACSF2, ACSF3, ACSL1, ACSL3,
ACSL4, ACSL5, ACSL6, ACSL6-AS1, ACSM5, ACSS1, ACSS2, ACSS3, ACTA2, ACTB, ACTG1, ACTG1P25, ACTL6A, ACTMAP, ACTN1, ACTN1-DT, ACTN2, ACTN3, ACTN4, ACTR10, ACTR1B, ACTR2, ACTR3, ACTR3B, ACTR3C,
ACTR5, ACTR6, ACTR8, ACVR1, ACVR1B, ACVR1C, ACVR2A, ACVR2B, ACVR2B-AS1, ACY1, ACY3, ACYP1, ACYP2, AD000671.3, ADA, ADAM10, ADAM11, ADAM15, ADAM17, ADAM18, ADAM22, ADAM9, ADAMTS14, ADAMTS3, ADAMTSL4,
ADAMTSL5, ADAP1, ADAP2, ADAR, ADARB1, ADAT1, ADAT2, ADAT3, ADCK1, ADCK2, ADCK5, ADCY1, ADCY3, ADCY6, ADCY6-DT, ADCY9, ADD1, ADD3, ADD3-AS1, ADGRA3, ADGRB3, ADGRE3, ADGRE5, ADGRF3, ADGRG1,
ADGRG3, ADGRG6, ADGRL1, ADGRL1-AS1, ADGRV1, ADH4, ADH5, ADH6, ADHFE1, ADI1, ADIPOR1, ADIPOR2, ADISSP, ADK, ADM, ADM2, ADNP, ADNP-AS1, ADNP2, ADO, ADORA2A, ADORA2B, ADPGK, ADPRH, ADPRHL1,
ADPRM, ADPRS, ADRA1D, ADRA2C, ADRM1, ADSL, ADSS1, ADSS2, AEBP2, AEN, AF129075.2, AF129408.1, AF213884.3, AFDN, AFF1, AFF4, AFF4-DT, AFG1L, AFG2A, AFG2B, AFG3L1P, AFG3L2, AFMID, AFTPH, AGA,
AGAP2-AS1, AGAP3, AGBL2, AGBL3, AGBL5, AGBL5-AS1, AGFG1, AGFG2, AGGF1, AGK, AGK-DT, AGL, AGMAT, AGO1, AGO2, AGO3, AGO4, AGPAT1, AGPAT2, AGPAT3, AGPAT5, AGPS, AGPS-DT, AGRN, AGT,
AGTPBP1, AGTRAP, AGXT, AHCTF1, AHCY, AHCYL1, AHCYL2, AHDC1, AHI1, AHI1-DT, AHNAK, AHNAK2, AHR, AHSA1, AHSA2P, AHSG, AIDA, AIF1L, AIFM1, AIFM3, AIG1, AIMP1, AIMP2, AIP, AIRIM,
AJ009632.2, AJUBA, AK1, AK2, AK3, AK4, AK6, AK7, AK9, AKAP1, AKAP1-DT, AKAP10, AKAP11, AKAP13, AKAP17A, AKAP19, AKAP2, AKAP3, AKAP5, AKAP7, AKAP8, AKAP8L, AKAP9, AKIP1, AKIRIN1,
AKIRIN2, AKNA, AKR1A1, AKR1B1, AKR1C1, AKR1D1, AKR1E2, AKR7A2, AKT1, AKT1S1, AKT2, AKTIP, AL008635.1, AL020996.1, AL020997.2, AL021878.2, AL022157.1, AL023803.3, AL023806.1, AL023881.1, AL031432.3, AL031710.2, AL031848.2, AL031985.3, AL033504.1,
AL033528.2, AL034374.1, AL034428.1, AL034548.1, AL035420.3, AL035427.1, AL035701.1, AL049597.2, AL049612.1, AL049777.1, AL049780.2, AL049796.1, AL050403.2, AL078587.1, AL080276.2, AL109614.1, AL109811.4, AL109945.1, AL109976.1, AL117335.1, AL117379.1, AL118558.3, AL121583.1, AL121761.1, AL121906.1,
AL132711.1, AL132857.1, AL133396.2, AL133551.1, AL135878.1, AL135905.1, AL136131.3, AL136172.1, AL136301.1, AL136309.4, AL136376.1, AL136531.1, AL137009.1, AL137060.3, AL137141.1, AL137802.2, AL137856.1, AL138762.1, AL138831.1, AL138831.2, AL138885.2, AL138895.1, AL138966.2, AL139035.1, AL139099.4,
AL139246.5, AL139286.2, AL139288.1, AL139383.1, AL139384.2, AL139412.1, AL139424.1, AL157400.5, AL157813.1, AL157888.1, AL157904.1, AL158151.3, AL158152.2, AL158211.3, AL158835.2, AL160291.1, AL160313.1, AL160408.2, AL161669.1, AL161729.1, AL161756.1, AL161772.1, AL161937.1, AL162231.2, AL162258.2,
AL162274.1, AL162311.3, AL162386.2, AL163953.1, AL353622.2, AL353708.1, AL353771.1, AL353801.3, AL353803.4, AL354707.1, AL354811.1, AL354892.1, AL354919.2, AL355001.2, AL355075.4, AL355472.2, AL355472.3, AL355490.2, AL355803.1, AL356309.1, AL356441.1, AL356488.2, AL356652.1, AL357033.3, AL357078.1,
AL357314.1, AL358472.4, AL358473.1, AL358790.1, AL358933.1, AL359182.1, AL359397.1, AL359711.2, AL359878.1, AL359915.1, AL360012.1, AL365295.1, AL365436.2, AL391069.3, AL391262.1, AL392046.1, AL392172.1, AL442128.2, AL445645.1, AL445685.1, AL449266.1, AL450992.1, AL451085.1, AL512288.1, AL512506.1,
AL512604.3, AL512625.2, AL513211.1, AL513320.1, AL583722.2, AL590133.1, AL590714.1, AL590787.1, AL591845.1, AL592166.1, AL592295.4, AL592494.2, AL596094.1, AL627171.1, AL645608.1, AL645608.4, AL645608.8, AL645924.1, AL645941.1, AL645941.3, AL662844.4, AL663074.1, AL691403.2, AL691432.2, AL691482.3,
AL731577.2, AL732314.6, AL807757.2, ALAD, ALAS1, ALB, ALCAM, ALDH16A1, ALDH18A1, ALDH1A1, ALDH1A2, ALDH1B1, ALDH1L1, ALDH1L1-AS2, ALDH1L2, ALDH2, ALDH3A2, ALDH3B1, ALDH4A1, ALDH5A1, ALDH6A1, ALDH7A1, ALDH9A1, ALDOA, ALDOC,
ALG1, ALG10, ALG10B, ALG11, ALG12, ALG13, ALG14, ALG1L9P, ALG2, ALG3, ALG5, ALG6, ALG8, ALG9, ALKBH1, ALKBH2, ALKBH3, ALKBH4, ALKBH5, ALKBH6, ALKBH7, ALKBH8, ALMS1, ALOX12B, ALS2,
ALYREF, AMACR, AMBP, AMBRA1, AMD1, AMDHD1, AMDHD2, AMER1, AMFR, AMIGO1, AMIGO2, AMMECR1, AMMECR1L, AMN, AMN1, AMN1-AS1, AMOTL1, AMOTL2, AMPD2, AMPD3, AMT, AMZ2, AMZ2P1, ANAPC1, ANAPC10,
ANAPC11, ANAPC13, ANAPC15, ANAPC16, ANAPC2, ANAPC4, ANAPC5, ANAPC7, ANG, ANGEL1, ANGEL2, ANGPTL4, ANGPTL6, ANGPTL8, ANK1, ANKAR, ANKEF1, ANKFY1, ANKH, ANKHD1, ANKHD1-DT, ANKHD1-EIF4EBP3, ANKIB1, ANKLE2, ANKMY1,
ANKMY2, ANKRA2, ANKRD10, ANKRD11, ANKRD12, ANKRD13A, ANKRD13B, ANKRD13C, ANKRD13C-DT, ANKRD13D, ANKRD16, ANKRD17, ANKRD17-DT, ANKRD18B, ANKRD20A11P, ANKRD20A5P, ANKRD23, ANKRD24, ANKRD26, ANKRD27, ANKRD28, ANKRD31, ANKRD33B, ANKRD34A, ANKRD36,
ANKRD36B, ANKRD36C, ANKRD37, ANKRD39, ANKRD40, ANKRD42, ANKRD42-DT, ANKRD46, ANKRD49, ANKRD50, ANKRD52, ANKRD54, ANKRD62P1, ANKRD65, ANKRD9, ANKS1A, ANKS3, ANKS4B, ANKS6, ANKZF1, ANLN, ANO10, ANO6, ANO7, ANO8,
ANO9, ANP32A, ANP32B, ANP32E, ANPEP, ANTKMT, ANTXR1, ANTXR2, ANXA1, ANXA11, ANXA2, ANXA2R-AS1, ANXA3, ANXA4, ANXA5, ANXA6, ANXA7, ANXA9, AOC3, AOPEP, AP000347.2, AP000350.5, AP000547.3, AP000640.1, AP000692.2,
AP000697.1, AP000769.2, AP000781.1, AP000892.1, AP000894.4, AP000936.1, AP001062.2, AP001107.2, AP001107.3, AP001160.2, AP001160.3, AP001178.1, AP001267.1, AP001267.2, AP001269.4, AP001412.1, AP001432.1, AP001437.1, AP001453.1, AP001496.2, AP001893.3, AP002433.1, AP002761.2, AP003068.1, AP003068.3,
AP003396.3, AP003419.2, AP004609.3, AP005329.3, AP006287.2, AP006621.1, AP1AR, AP1B1, AP1G1, AP1G2, AP1M1, AP1S1, AP1S2, AP1S3, AP2A1, AP2A2, AP2B1, AP2M1, AP2S1, AP3B1, AP3B2, AP3D1, AP3M1, AP3M2, AP3S1,
AP4B1, AP4E1, AP4M1, AP4S1, AP5B1, AP5M1, AP5S1, AP5Z1, APBA2, APBA3, APBB1, APBB2, APBB3, APC, APCDD1, APEH, APEX1, APH1A, APH1B, API5, APIP, APLF, APLP1, APLP2, APMAP,
APOA1, APOA2, APOA5, APOB, APOBEC3C, APOBEC3D, APOBEC3F, APOBEC3G, APOC1P1, APOC2, APOC3, APOE, APOF, APOH, APOL1, APOL2, APOLD1, APOM, APOO, APP, APP-DT, APPBP2, APPL1, APPL2, APRT,
APTR, APTX, AQP11, AQP3, AQP7, AQR, ARAF, ARAP1, ARB2A, ARC, ARCN1, AREG, AREL1, ARF1, ARF3, ARF4, ARF5, ARF6, ARFGAP1, ARFGAP2, ARFGAP3, ARFGEF1, ARFGEF1-DT, ARFGEF2, ARFIP1,
ARFIP2, ARFRP1, ARG2, ARGLU1, ARHGAP1, ARHGAP11B-DT, ARHGAP12, ARHGAP17, ARHGAP18, ARHGAP21, ARHGAP22, ARHGAP26, ARHGAP27, ARHGAP28, ARHGAP29, ARHGAP29-AS1, ARHGAP31-AS1, ARHGAP32, ARHGAP33, ARHGAP4, ARHGAP40, ARHGAP42, ARHGAP44, ARHGAP5, ARHGAP6,
ARHGDIA, ARHGDIB, ARHGDIG, ARHGEF1, ARHGEF10, ARHGEF11, ARHGEF12, ARHGEF16, ARHGEF17, ARHGEF18, ARHGEF19, ARHGEF2, ARHGEF2-AS2, ARHGEF25, ARHGEF28, ARHGEF3, ARHGEF37, ARHGEF39, ARHGEF40, ARHGEF6, ARHGEF7, ARHGEF9, ARID1A, ARID1B, ARID2,
ARID3A, ARID3B, ARID4A, ARID4B, ARID5A, ARID5B, ARIH1, ARIH2, ARK2N, ARL1, ARL13B, ARL14EP, ARL15, ARL16, ARL2, ARL2-SNX15, ARL2BP, ARL3, ARL4A, ARL4C, ARL4D, ARL5A, ARL5B, ARL6, ARL6IP1,
ARL6IP4, ARL6IP5, ARL6IP6, ARL8A, ARL8B, ARMC1, ARMC10, ARMC2, ARMC5, ARMC6, ARMC7, ARMC8, ARMC9, ARMCX3, ARMCX5, ARMCX5-GPRASP2, ARMCX6, ARMH1, ARMH3, ARMH4, ARNT, ARPC1A, ARPC1B, ARPC2, ARPC3,
ARPC4, ARPC4-TTLL3, ARPC5, ARPC5L, ARPIN, ARPIN-AP3S2, ARPP19, ARPP21, ARRB1, ARRB2, ARRDC1, ARRDC1-AS1, ARRDC2, ARRDC3, ARRDC3-AS1, ARSA, ARSB, ARSD, ARSG, ARSK, ARSL, ART5, ARV1, ARVCF, AS3MT,
ASAH1, ASAH2B, ASAP1, ASAP2, ASAP3, ASB1, ASB13, ASB15, ASB16-AS1, ASB6, ASB7, ASB8, ASCC1, ASCC2, ASCC3, ASF1A, ASF1B, ASGR1, ASGR2, ASH1L, ASH2L, ASIC4, ASL, ASNS, ASNSD1,
ASPDH, ASPH, ASPHD1, ASPHD2, ASPSCR1, ASRGL1, ASS1, ASTE1, ASTN2, ASXL1, ATAD1, ATAD2, ATAD2B, ATAD3A, ATAD3B, ATAD3C, ATAD5, ATAT1, ATE1, ATF1, ATF2, ATF3, ATF4, ATF5, ATF6,
ATF6B, ATF7, ATF7-NPFF, ATF7IP, ATF7IP2, ATG10, ATG101, ATG12, ATG13, ATG14, ATG16L1, ATG16L2, ATG2A, ATG3, ATG4A, ATG4B, ATG4C, ATG4D, ATG5, ATG7, ATG9A, ATIC, ATL1, ATL2, ATL3,
ATM, ATMIN, ATN1, ATOSA, ATOSB, ATOX1, ATP10D, ATP11A, ATP11B, ATP11C, ATP13A1, ATP13A2, ATP13A3, ATP13A4, ATP1A1, ATP1A1-AS1, ATP1B1, ATP1B2, ATP1B3, ATP23, ATP2A2, ATP2A3, ATP2B1, ATP2C1, ATP5F1A,
ATP5F1B, ATP5F1C, ATP5F1D, ATP5F1E, ATP5IF1, ATP5MC1, ATP5MC2, ATP5MC3, ATP5ME, ATP5MF, ATP5MF-PTCD1, ATP5MG, ATP5MJ, ATP5MK, ATP5PB, ATP5PD, ATP5PF, ATP5PFP2, ATP5PO, ATP6AP1, ATP6AP1-DT, ATP6AP2, ATP6V0A1, ATP6V0A2, ATP6V0B,
ATP6V0C, ATP6V0D1, ATP6V0D1-DT, ATP6V0E1, ATP6V0E2, ATP6V0E2-AS1, ATP6V1A, ATP6V1B1-AS1, ATP6V1B2, ATP6V1C1, ATP6V1D, ATP6V1E2, ATP6V1F, ATP6V1G1, ATP6V1G2, ATP6V1G2-DDX39B, ATP6V1H, ATP7B, ATP8A1, ATP8B1, ATP8B1-AS1, ATP8B2, ATP8B3, ATP9A, ATP9B,
ATPAF1, ATPAF2, ATPSCKMT, ATR, ATRAID, ATRN, ATRX, ATXN1, ATXN10, ATXN1L, ATXN2, ATXN2-AS, ATXN2L, ATXN3, ATXN7, ATXN7L1, ATXN7L2, ATXN7L3, ATXN7L3B, AUH, AUNIP, AUP1, AURKA, AURKAIP1, AURKB,
AVEN, AVL9, AVPI1, AXDND1, AXIN1, AXIN2, AXL, AZGP1, AZI2, AZIN1, AZIN2, B2M, B3GALNT2, B3GALT1-AS1, B3GALT4, B3GALT6, B3GALT9, B3GAT3, B3GLCT, B3GNT2, B3GNT3, B3GNT4, B3GNT5, B3GNT8, B4GALNT1,
B4GALNT3, B4GALNT4, B4GALT1, B4GALT1-AS1, B4GALT2, B4GALT3, B4GALT4, B4GALT5, B4GALT6, B4GALT7, B4GAT1, B4GAT1-DT, B9D1, B9D2, BABAM1, BABAM2, BACC1, BACE1, BACH2, BAD, BAG1, BAG2, BAG3, BAG4, BAG5,
BAG6, BAHCC1, BAHD1, BAIAP2, BAIAP2-DT, BAIAP2L1, BAIAP2L2, BAIAP3, BAK1, BAMBI, BANF1, BANP, BAP1, BARD1, BATF2, BAX, BAZ1A, BAZ1A-AS1, BAZ1B, BAZ2A, BAZ2B, BBC3, BBIP1, BBLN, BBOF1,
BBS1, BBS10, BBS12, BBS2, BBS4, BBS7, BBS7-DT, BBS9, BBX, BCAM, BCAN-AS2, BCAP29, BCAP31, BCAR1, BCAR3, BCAS2, BCAS3, BCAS4, BCAT1, BCAT2, BCCIP, BCDIN3D, BCDIN3D-AS1, BCKDHA, BCKDHB,
BCKDK, BCL2, BCL2L1, BCL2L11, BCL2L12, BCL2L13, BCL2L2, BCL2L2-PABPN1, BCL3, BCL6, BCL6B, BCL7A, BCL7B, BCL7C, BCL9, BCL9L, BCLAF1, BCOR, BCORL1, BCR, BCRP2, BCRP8, BCS1L, BDKRB2, BDNF-AS,
BECN1, BEND3, BEND6, BEND7, BET1, BET1L, BEX1, BEX3, BEX4, BFAR, BFSP1, BHLHA15, BHLHE40, BHLHE40-AS1, BHMT, BHMT2, BICD1, BICD2, BICDL1, BICRA, BICRA-AS2, BICRAL, BID, BIK, BIN1,
BIN3, BIRC2, BIRC3, BIRC5, BIRC6, BIRC7, BISPR, BIVM, BKGD, BLCAP, BLM, BLMH, BLOC1S1, BLOC1S2, BLOC1S3, BLOC1S5, BLOC1S5-TXNDC5, BLOC1S6, BLTP1, BLTP2, BLTP3A, BLTP3B, BLTP3B-DT, BLVRA, BLVRB,
BMAL1, BMERB1, BMF, BMI1, BMP1, BMP2K, BMP2K-DT, BMP4, BMP8A, BMP8B, BMPR1A, BMPR2, BMS1, BMS1P4, BMS1P4-AGAP5, BNIP1, BNIP2, BNIP3, BNIP3L, BOD1, BOD1L1, BOK, BOLA1, BOLA3, BOLA3-DT,
BOP1, BORA, BORCS5, BORCS7, BORCS8, BPGM, BPHL, BPIFB2, BPNT1, BPNT2, BPTF, BRAF, BRAP, BRAT1, BRCA1, BRCA2, BRCC3, BRD10, BRD2, BRD3, BRD3OS, BRD4, BRD7, BRD8, BRD9,
BRF1, BRF2, BRI3, BRIP1, BRIX1, BRK1, BRME1, BRMS1, BRMS1L, BROX, BRPF1, BRPF3, BRSK1, BRSK2, BRWD1, BRWD3, BSCL2, BSDC1, BSG, BSN, BSN-DT, BST2, BTAF1, BTBD1, BTBD10,
BTBD19, BTBD2, BTBD3, BTBD7, BTBD8, BTBD9, BTD, BTF3, BTF3L4, BTG1, BTG2, BTG2-DT, BTG3, BTK, BTN2A1, BTN2A3P, BTN3A1, BTN3A2, BTNL12P, BTNL9, BTRC, BUB1, BUB1B, BUB3, BUD13,
BUD13-DT, BUD23, BUD31, BX284668.6, BX323046.1, BYSL, BZW1, BZW1-AS1, BZW2, C10orf143, C10orf88, C10orf88B, C10orf95-AS1, C11orf21, C11orf24, C11orf58, C11orf65, C11orf68, C11orf71, C11orf91, C11orf96, C11orf98, C12orf42, C12orf43, C12orf57,
C12orf60, C12orf76, C14orf119, C14orf93, C15orf40, C15orf61, C16orf46, C16orf86, C16orf95, C16orf95-DT, C17orf100, C17orf113, C17orf114, C17orf58, C17orf67, C17orf75, C18orf32, C18orf54, C19orf12, C19orf25, C19orf38, C19orf44, C19orf47, C19orf48P, C19orf53,
C19orf67, C19orf73, C1D, C1GALT1C1, C1GALT1C1L, C1orf122, C1orf159, C1orf167, C1orf174, C1orf198, C1orf216, C1orf35, C1orf50, C1orf52, C1orf53, C1orf56, C1orf74, C1QBP, C1QL4, C1QTNF1-AS1, C1QTNF12, C1QTNF3, C1QTNF6, C1RL, C1RL-AS1,
C2, C20orf204, C20orf96, C21orf58, C21orf91, C22orf23, C22orf39, C22orf46P, C2CD2, C2CD2L, C2CD3, C2CD4A, C2CD4C, C2CD5, C2orf15, C2orf42, C2orf68, C2orf69, C2orf72, C2orf76, C2orf92, C3, C3orf18, C3orf38, C3orf52,
C3orf80, C4BPB, C4orf33, C4orf36, C4orf46, C5, C5orf15, C5orf22, C5orf24, C5orf34, C5orf63, C6orf120, C6orf132, C6orf136, C6orf47, C6orf52, C6orf62, C7orf25, C8G, C8orf33, C8orf44, C8orf58, C8orf76, C8orf82, C8orf88,
C9, C9orf163, C9orf43, C9orf72, C9orf78, C9orf85, CA11, CA13, CA14, CA5A, CA5BP1, CA8, CAAP1, CAB39, CAB39L, CABIN1, CABLES1, CABLES2, CABYR, CACFD1, CACNA1D, CACNA2D1, CACNA2D2, CACNA2D4, CACNB1,
CACNB3, CACTIN, CACUL1, CACYBP, CAD, CADM1, CADM2, CADPS2, CAGE1, CALCOCO1, CALCOCO2, CALD1, CALM1, CALM2, CALM3, CALN1, CALR, CALR3, CALU, CAMK1, CAMK1D, CAMK2D, CAMK2G, CAMK2N1, CAMKK1,
CAMKK2, CAMKMT, CAMLG, CAMSAP1, CAMSAP2, CAMSAP3, CAMTA1, CAMTA2, CAND1, CAND2, CANT1, CANX, CAP1, CAP1P2, CAP2, CAPG, CAPN1, CAPN1-AS1, CAPN10, CAPN10-DT, CAPN12, CAPN14, CAPN15, CAPN5, CAPN7,
CAPNS1, CAPRIN1, CAPRIN2, CAPS2, CAPZA1, CAPZA2, CAPZB, CARD10, CARD11, CARD19, CARD6, CARD8, CARD8-AS1, CARD9, CARF, CARHSP1, CARHSP1-DT, CARM1, CARMIL1, CARMIL2, CARMIL2P1, CARMIL3, CARNMT1, CARS1, CARS2,
CASC2, CASC3, CASD1, CASK, CASKIN1, CASKIN2, CASP10, CASP2, CASP3, CASP4, CASP6, CASP7, CASP8, CASP8AP2, CASP9, CAST, CASTOR1, CASTOR2, CASTOR3P, CASZ1, CAT, CATIP-AS1, CATSPER2P1, CATSPERD, CBARP,
CBFA2T2, CBFB, CBL, CBLC, CBLL1, CBLL1-AS1, CBLN1, CBLN3, CBR1, CBR3-AS1, CBR4, CBX1, CBX2, CBX3, CBX3P2, CBX4, CBX5, CBX6, CBX8, CBY1, CC2D1A, CC2D1B, CC2D2B, CCAR2, CCDC102A,
CCDC102B, CCDC106, CCDC107, CCDC110, CCDC112, CCDC117, CCDC12, CCDC120, CCDC121, CCDC122, CCDC124, CCDC125, CCDC126, CCDC127, CCDC13, CCDC13-AS1, CCDC13-AS2, CCDC134, CCDC136, CCDC137, CCDC137P1, CCDC138, CCDC14, CCDC142, CCDC144NL,
CCDC146, CCDC148, CCDC15, CCDC150, CCDC154, CCDC157, CCDC159, CCDC163, CCDC169, CCDC169-SOHLH2, CCDC171, CCDC174, CCDC18, CCDC183, CCDC186, CCDC22, CCDC24, CCDC25, CCDC28A, CCDC28A-AS1, CCDC3, CCDC32, CCDC34, CCDC38, CCDC40,
CCDC43, CCDC47, CCDC51, CCDC57, CCDC59, CCDC6, CCDC61, CCDC66, CCDC68, CCDC69, CCDC7, CCDC71, CCDC71L, CCDC77, CCDC80, CCDC82, CCDC83, CCDC85C, CCDC86, CCDC87, CCDC88A, CCDC88B, CCDC88C, CCDC88C-DT, CCDC9,
CCDC90B, CCDC91, CCDC92, CCDC97, CCDC9B, CCHCR1, CCL15, CCL20, CCM2, CCN1, CCN2, CCNA2, CCNB1, CCNB1IP1, CCNB2, CCNC, CCND1, CCND3, CCNDBP1, CCNE1, CCNE2, CCNF, CCNG1, CCNG2, CCNH,
CCNI, CCNJ, CCNJL, CCNK, CCNL1, CCNL2, CCNP, CCNQ, CCNT1, CCNT2, CCNY, CCNYL1, CCP110, CCPG1, CCR10, CCR5AS, CCRL2, CCS, CCSAP, CCSER2, CCT2, CCT3, CCT4, CCT5, CCT6A,
CCT6B, CCT6P1, CCT6P3, CCT7, CCT8, CCZ1, CCZ1B, CCZ1P1, CD101-AS1, CD109, CD109-AS1, CD151, CD164, CD22, CD24, CD27-AS1, CD274, CD276, CD2AP, CD2BP2, CD300A, CD320, CD40, CD46, CD47,
CD55, CD58, CD59, CD63, CD63-AS1, CD68, CD69, CD7, CD72, CD74, CD81, CD99, CD99L2, CD99P1, CDADC1, CDAN1, CDC123, CDC14A, CDC14B, CDC16, CDC20, CDC20-DT, CDC23, CDC25A, CDC25B,
CDC25C, CDC26, CDC27, CDC34, CDC37, CDC37L1, CDC37L1-DT, CDC40, CDC42, CDC42BPA, CDC42BPB, CDC42BPG, CDC42EP1, CDC42EP2, CDC42EP4, CDC42SE1, CDC42SE2, CDC45, CDC50A, CDC6, CDC73, CDCA2, CDCA3, CDCA4, CDCA5,
CDCA7, CDCA7L, CDCA8, CDH13-AS2, CDH16, CDH2, CDH24, CDHR2, CDHR3, CDHR5, CDIN1, CDIP1, CDIPT, CDIPTOSP, CDK1, CDK10, CDK11A, CDK11B, CDK12, CDK13, CDK14, CDK16, CDK17, CDK18, CDK19,
CDK2, CDK2AP1, CDK2AP2, CDK4, CDK5, CDK5R1, CDK5RAP1, CDK5RAP2, CDK5RAP3, CDK6, CDK6-AS1, CDK7, CDK8, CDK9, CDKAL1, CDKL1, CDKL3, CDKL5, CDKN1A, CDKN1B, CDKN1C, CDKN2A, CDKN2AIP, CDKN2B, CDKN2C,
CDKN2D, CDKN3, CDNF, CDON, CDPF1, CDR2, CDR2-DT, CDR2L, CDRT15P3, CDS1, CDS2, CDT1, CDV3, CDYL, CDYL-AS1, CEACAM1, CEACAM16-AS1, CEBPA, CEBPA-DT, CEBPB, CEBPB-AS1, CEBPG, CEBPZ, CEBPZOS, CECR2,
CELF1, CELF4, CELF5, CELSR1, CELSR2, CELSR3, CEMIP, CEMIP2, CEMP1, CENATAC, CENPA, CENPB, CENPBD1P, CENPC, CENPE, CENPF, CENPH, CENPI, CENPK, CENPL, CENPM, CENPN, CENPO, CENPP, CENPQ,
CENPS, CENPS-CORT, CENPT, CENPU, CENPV, CENPW, CENPX, CEP104, CEP120, CEP126, CEP128, CEP131, CEP135, CEP164, CEP170, CEP170B, CEP19, CEP192, CEP20, CEP250, CEP290, CEP295, CEP350, CEP43, CEP44,
CEP55, CEP57, CEP57L1, CEP63, CEP68, CEP70, CEP72, CEP76, CEP78, CEP83, CEP83-DT, CEP85, CEP89, CEP95, CEPT1, CERCAM, CERK, CERS2, CERS4, CERS5, CERS6, CERT1, CES1, CES2, CES3,
CETN2, CETN3, CETN3-AS1, CFAP119, CFAP184, CFAP20, CFAP206, CFAP210, CFAP221, CFAP263, CFAP298, CFAP298-TCP10L, CFAP36, CFAP410, CFAP418, CFAP418-AS1, CFAP43, CFAP44, CFAP46, CFAP52, CFAP53, CFAP57, CFAP61, CFAP65-AS1, CFAP68,
CFAP69, CFAP70, CFAP74, CFAP77, CFAP90, CFAP96, CFAP97, CFB, CFDP1, CFH, CFI, CFL1, CFL1P1, CFL2, CFLAR, CGGBP1, CGN, CGNL1, CGRRF1, CHAC1, CHAC2, CHADL, CHAF1A, CHAF1B, CHAMP1,
CHCHD1, CHCHD10, CHCHD2, CHCHD3, CHCHD4, CHCHD5, CHCHD6, CHCHD7, CHCT1, CHD1, CHD2, CHD3, CHD4, CHD6, CHD7, CHD8, CHD9, CHD9NB, CHDH, CHEK1, CHEK2, CHERP, CHFR, CHIC2, CHID1,
CHILL1, CHKA, CHKB, CHKB-CPT1B, CHKB-DT, CHLSN, CHML, CHMP1A, CHMP1B, CHMP2A, CHMP2B, CHMP3, CHMP4A, CHMP4B, CHMP4C, CHMP5, CHMP6, CHMP7, CHN1, CHN2, CHORDC1, CHP1, CHPF, CHPF2, CHPT1,
CHRAC1, CHRD, CHRNA5, CHRNA7, CHRNB1, CHROMR, CHST10, CHST11, CHST12, CHST13, CHST14, CHST15, CHST3, CHST6, CHST7, CHST8, CHSY1, CHSY3, CHTF18, CHTF8, CHTOP, CHUK, CHURC1, CHURC1-FNTB, CIAO1,
CIAO2A, CIAO2B, CIAO3, CIAPIN1, CIB1, CIB2, CIBAR1, CIBAR1-DT, CIC, CIDEC, CIDECP1, CILK1, CIMAP1B, CIMAP3, CIMIP2B, CIMIP6, CINP, CIP2A, CIPC, CIRBP, CIRSR, CISD1, CISD2, CISD3, CISH,
CIT, CITED2, CITED4, CIZ1, CKAP2, CKAP2-DT, CKAP2L, CKAP4, CKAP5, CKB, CKLF, CKLF-CMTM1, CKMT2, CKMT2-AS1, CKS1B, CKS2, CLASP1, CLASP2, CLASRP, CLBA1, CLCC1, CLCN2, CLCN3, CLCN4, CLCN5,
CLCN6, CLCN7, CLCNKB, CLDN1, CLDN12, CLDN14, CLDN16, CLDN19, CLDN23, CLDN3, CLDN6, CLDND1, CLDND2, CLEC16A, CLEC4OP, CLHC1, CLIC1, CLIC3, CLIC4, CLINT1, CLIP1, CLIP2, CLK1, CLK2, CLK3,
CLK4, CLMN, CLN3, CLN5, CLN6, CLN8, CLN8-AS1, CLNS1A, CLOCK, CLP1, CLPB, CLPP, CLPTM1, CLPTM1L, CLPX, CLSPN, CLSTN1, CLSTN3, CLTA, CLTB, CLTC, CLTCL1, CLU, CLUH, CLUL1,
CLYBL, CMAS, CMBL, CMC1, CMC2, CMC4, CMIP, CMPK1, CMTM3, CMTM4, CMTM6, CMTM7, CMTM8, CMTR1, CMTR2, CNBD2, CNBP, CNDP2, CNEP1R1, CNGA1, CNGA4, CNIH1, CNIH2, CNIH3, CNIH4,
CNKSR1, CNKSR3, CNN2, CNN3, CNNM2, CNNM3, CNNM4, CNOT1, CNOT10, CNOT11, CNOT12, CNOT2, CNOT3, CNOT4, CNOT6, CNOT6L, CNOT7, CNOT8, CNOT9, CNP, CNPPD1, CNPY2, CNPY3, CNPY4, CNST,
CNTD1, CNTLN, CNTN5, CNTNAP1, CNTNAP2, CNTRL, CNTROB, COA1, COA3, COA4, COA5, COA6, COA6-AS1, COA7, COA8, COASY, COBL, COBLL1, COCH, COG1, COG2, COG3, COG4, COG5, COG6,
COG7, COG8, COIL, COL16A1, COL18A1, COL18A1-AS2, COL21A1, COL27A1, COL2A1, COL6A1, COL6A4P1, COL9A2, COL9A3, COLCA1, COLEC11, COLGALT1, COMMD1, COMMD10, COMMD2, COMMD3, COMMD3-BMI1, COMMD4, COMMD5, COMMD6, COMMD7,
COMMD8, COMMD9, COMT, COMTD1, COP1, COPA, COPB1, COPB2, COPB2-DT, COPE, COPG1, COPG2, COPRS, COPS3, COPS4, COPS5, COPS6, COPS7A, COPS7B, COPS8, COPS8-DT, COPS9, COPZ1, COQ10A, COQ10B,
COQ2, COQ4, COQ5, COQ6, COQ7, COQ7-DT, COQ8A, COQ8B, COQ9, CORIN, CORO1A, CORO1B, CORO1C, CORO2A, CORO6, CORO7, CORO7-PAM16, COSMOC, COTL1, COX10, COX10-DT, COX11, COX14, COX15, COX16,
COX17, COX18, COX19, COX20, COX4I1, COX5A, COX5B, COX6A1, COX6B1, COX6C, COX7A2, COX7A2L, COX7B, COX7C, COX8A, COXFA4, COXFA4L2, CP, CPA1, CPAMD8, CPAP, CPB2, CPB2-AS1, CPD, CPE,
CPEB1, CPEB1-AS1, CPEB2, CPEB2-DT, CPEB3, CPEB4, CPED1, CPLANE1, CPLANE2, CPLX2, CPN2, CPNE1, CPNE2, CPNE3, CPNE5, CPNE7, CPNE8, CPOX, CPPED1, CPQ, CPS1, CPSF1, CPSF2, CPSF3, CPSF4,
CPSF4L, CPSF6, CPSF7, CPT1A, CPT2, CPTP, CPVL, CRACD, CRACR2A, CRACR2B, CRADD, CRAMP1, CRAT, CRB3, CRBN, CRCP, CREB1, CREB3, CREB3L2, CREB3L3, CREB3L4, CREBBP, CREBL2, CREBRF, CREBZF,
CREG1, CRELD1, CRELD2, CREM, CRIM1, CRIM1-DT, CRIP1, CRIP2, CRIP3, CRIPT, CRISPLD2, CRK, CRKL, CRLF1, CRLF3, CRLS1, CRNKL1, CROCCP2, CROCCP3, CROT, CRPPA, CRPPA-AS1, CRTAP, CRTC1, CRTC2,
CRTC3, CRTC3-AS1, CRY1, CRY2, CRYBB2P1, CRYBG2, CRYBG3, CRYGC, CRYL1, CRYM, CRYZ, CRYZL1, CRYZL2P, CRYZL2P-SEC16B, CS, CSAD, CSDE1, CSE1L, CSE1L-DT, CSF1, CSF3R, CSGALNACT1, CSGALNACT2, CSGALNACT2-DT, CSK,
CSKMT, CSNK1A1, CSNK1D, CSNK1E, CSNK1G1, CSNK1G2, CSNK2A1, CSNK2A2, CSNK2B, CSPG5, CSPP1, CSRNP1, CSRNP2, CSRP1, CSRP1-AS1, CSRP2, CST3, CSTB, CSTF1, CSTF2, CSTF3, CSTF3-DT, CT66, CTBP1, CTBP1-DT,
CTBP2, CTBS, CTC1, CTCF, CTCFL, CTDNEP1, CTDP1, CTDP1-DT, CTDSP1, CTDSP2, CTDSPL, CTDSPL2, CTF1, CTH, CTHRC1, CTIF, CTNNA1, CTNNA1-AS1, CTNNAL1, CTNNB1, CTNNBIP1, CTNNBL1, CTNND1, CTNS, CTPS1,
CTPS2, CTR9, CTSA, CTSB, CTSC, CTSD, CTSH, CTSV, CTSZ, CTTN, CTTNBP2NL, CTU1, CTU2, CTXND1, CUEDC1, CUEDC2, CUL1, CUL2, CUL3, CUL4A, CUL4B, CUL5, CUL7, CUL9, CUTA
